Organism: Homo sapiens
Source: miEAA, NPInter mature

microRNAs (2):
- hsa-miR-138-2-3p
- hsa-miR-212-5p

microRNA set: NRM
